PRDM9 (PR/SET domain 9)
Homo sapiens, ChEA3 tissue library, other lower GI

Content: genes co-expressed with the factor in samples of this tissue

Co-expressed genes (300):
HMGB3P9, TPM3P7, AC066692.3, SLC35F4, OR1D4, RP11-447L10.1, SLC25A5P2, OBP2B, LRRC37A14P, RP1-152L7.8, NLRP9P1, MAGEA2, RP11-11M20.2, RPEL1, U82695.9, RPS3AP29, HNRNPA1P5, PEBP1P3, RP11-397E7.1, MTND1P2, RP11-20I23.3, SNTG2, RP11-32P22.1, RP11-555K12.1, IL4,
MPC1L, KRT87P, RP4-775C13.1, RP4-654C18.1, AP004289.1, SYCP1, NRBF2P4, PHB1P2, MTCO1P24, SRP72P2, RP11-317B17.4, AC104058.1, AC109631.1, RP11-373N22.4, KMT2C, LCLAT1, FBXO15, SERPINA10, CCDC169, C4BPB, RNF138P1, AC003989.3, WFDC12, RP11-315D13.1, RP11-351O1.4,
AL137164.1, AP000580.1, TIGD1, PSMD10P1, VPS13B, MAPK6P3, PRDX3P4, RP11-379K17.9, RP11-86K22.1, RP11-75A9.3, TMEM14EP, RP1-37M3.8, HSPE1P11, RP11-712B9.6, TAS2R3, RP11-1264N5.1, RP11-455G16.1, ADAM32, NOPCHAP1, AL138479.3, USP17L7, RP11-655M14.4, PRAMEF1, RP11-508N12.3, NANOGP5,
AC004945.1, CTAGE14P, RP11-631M6.3, RP11-474L11.5, MTND2P2, RP11-393I2.2, AP000936.1, RP11-775J23.2, RP11-329J18.4, TUBB8, RPL5P5, RP11-801G16.2, RP11-484L7.2, MARK2P8, SLC25A5P1, RPL23AP50, ST13P11, RP11-809N8.6, MYLK3, RP11-432B6.1, RP11-972L6.2, RP11-1029M24.4, ARL4AP1, MACF1, COA1,
RP3-405J10.2, POMK, ALMS1, CHCHD4P5, RP11-539G18.1, FGF13, AC006994.1, BPTF, AP004290.1, SHOC1, AC124312.1, UBE2CP1, RP11-180P8.4, ZBTB20, DDX18P5, MTCO3P11, UBQLN3, ZNF670-ZNF695, VPS26BP1, C22orf42, RP11-529J17.3, NUS1P1, THADA, SZT2, RPL9P16,
ATP6V0E1P1, ZNF483, OPRM1, BNIP3P10, RP11-52I18.1, CTD-2540L5.9, FCRL5, RP11-631M21.7, RP11-57B24.2, RP11-201O14.2, CLN5, DGCR5, NDUFA3P2, RP11-106E7.1, RP11-220I1.4, RP11-124L9.2, RP11-274J7.3, INTU, APOBEC3H, RP11-420A21.1, RP11-157K17.5, RP11-21M7.2, RPL36AP41, CYP46A1, PLEKHA5,
OR52B6, RP11-680L20.1, CCDC172, TAS2R30, TRAPPC3L, OR51I1, RP11-384A12.1, SNX25P1, TLL2, RP11-301M17.2, RP11-379F4.1, KCNE5, RPL17P40, RPSAP69, RPS29P22, TTLL5, PRH2, AC008072.1, DEFB108B, RP4-591B8.2, RP11-81B10.2, RP11-182I10.2, JTBP1, CCDC144BP, RP11-39E3.5,
RP11-177N22.2, CTC-329H14.1, TRPS1, RP11-453N18.1, LHFPL5, PDHA1P1, FREM1, OR13D3P, IGFL3, MAP1LC3BP1, DUTP7, FTH1P25, RP11-95J11.1, KLRD1, AC007016.3, RP11-506H20.2, GTF2F2P1, RP11-749H20.3, RP4-620E11.4, VCAN, NBPF19, OR51I2, GADL1, RPL12P11, ERVW-1,
SRD5A1, BPIFA3, CCDC125, MTRNR2L1, RP5-1120P11.4, EPS15P1, DDX18P1, ATP6V1G1P4, AC005588.2, ZNF471, BAZ2B, MAGI2, ZNF333, CCDC122, CTD-2554C21.2, PCDHGB9P, CCDC7, RPL12P20, MTCO1P6, AP002962.1, TTI1, TECRL, PNPLA5, COX6CP16, SNRPGP18,
FTH1P24, RP11-2J18.1, RP11-767N6.2, RP11-487E1.2, B4GALNT2, CSTL1, POLHP1, RP11-712L6.8, TAS2R13, AC104304.4, RP4-800M22.2, PTPN20, IQCF3, CCDC144A, CPLANE1, AC002400.1, RP11-445J14.1, SPATA6L, MGA, SACK1A, AC096921.2, ANKK1, UTRN, AURKAP1, AC069063.2,
MESTP1, RP11-1060J15.3, KIAA0825, TTC7B, TMC2, KMT2A, RIC3, OLAH, RP11-123C21.3, RP11-556G22.1, RP11-118B18.3, POU5F2, RP11-350G24.2, HYDIN2, TSEN15P2, RP11-72B4.2, NIP7P3, PTPN2P2, RP11-162A12.3, CTB-51E13.1, ZNF704, CLDN20, SETP10, HRNR, RALGAPA1P1,
RPL31P58, TSHR, HIGD1AP16, RP11-184I16.3, TFPI, SMG1, COA7, TPH2, AC007312.3, DDHD1, ZNF445, ESYT3, AC002310.17, HSPA8P4, HMCN1, CTC-447K7.1, C4orf17, RP11-108A14.2, RP11-406H23.5, PMS2P9, RP11-484D2.3, DUTP1, AC000367.1, KCNV1, EIF2S2P5
